Organism: Macaca mulatta
Source: Gene Ontology annotations
Aspect: molecular function
Evidence codes: IBA biological aspect of ancestor; IEA electronic annotation

Genes annotated directly (1):
- SUOX: enables, IBA; IEA

GO term: sulfite oxidase activity
Catalysis of the reaction: H2O + O2 + sulfite = H2O2 + H+ + sulfate.
Identifier: GO:0008482
Synonyms: sulphite oxidase activity
Parent terms: is a oxidoreductase activity, acting on a sulfur group of donors, oxygen as acceptor
